Organism: Homo sapiens
Source: Orphanet rare diseases and associated genes

Associated genes (10):
- DOK7 (docking protein 7): disease-causing germline mutation(s) (loss of function), PMID:19261599
- GLDN (gliomedin): disease-causing germline mutation(s), PMID:32812332
- KIF21A (kinesin family member 21A): disease-causing germline mutation(s) (loss of function), PMID:34740919
- MAGEL2 (MAGE family member L2): disease-causing germline mutation(s), PMID:26365340
- MUSK (muscle associated receptor tyrosine kinase): disease-causing germline mutation(s) (loss of function), PMID:25612909 PMID:25537362
- MYOD1 (myogenic differentiation 1): disease-causing germline mutation(s) (loss of function), PMID:26733463
- NUP88 (nucleoporin 88): disease-causing germline mutation(s) (loss of function), PMID:30543681
- RAPSN (receptor associated protein of the synapse): disease-causing germline mutation(s) (loss of function), PMID:18179903
- SLC18A3 (solute carrier family 18 member A3): disease-causing germline mutation(s), PMID:31059209
- TUBA1A (tubulin alpha 1a): disease-causing germline mutation(s), PMID:35686685

Disease: Fetal akinesia deformation sequence
The fetal akinesia/hypokinesia sequence (or Pena-Shokeir syndrome type I) is characterized by multiple joint contractures, facial anomalies and pulmonary hypoplasia. Whatever the cause, the common feature of this sequence is decreased foetal activity.
Identifier: ORPHA:994
Parent terms: is a Syndromic respiratory or mediastinal malformation; is a Multiple congenital anomalies/dysmorphic syndrome without intellectual disability; is a Arthrogryposis multiplex congenita; is a Genetic multiple congenital anomalies/dysmorphic syndrome without intellectual disability; is a Non-syndromic respiratory or mediastinal malformation; is a Thoracic malformation
